resistance to chemicals: decreased (micafungin)
Saccharomyces cerevisiae S288C, Saccharomyces Genome Database phenotype annotations

Parent terms: is a resistance to chemicals: decreased

Genes whose perturbation gives this phenotype (454):
- DBF4: conditional, systematic mutation set PMID:36192463
- SRB7 (Srb7p): conditional, systematic mutation set PMID:36192463
- HRP1: conditional, systematic mutation set PMID:36192463
- NDC80: conditional, systematic mutation set PMID:36192463
- SRP21: conditional, systematic mutation set PMID:36192463
- RFC4: conditional, systematic mutation set PMID:36192463
- POP5: conditional, systematic mutation set PMID:36192463
- SGV1: conditional, systematic mutation set PMID:36192463
- DNA2: conditional, systematic mutation set PMID:36192463
- SEC22: conditional, systematic mutation set PMID:36192463
- POL3: conditional, systematic mutation set PMID:36192463
- NAT2: conditional, systematic mutation set PMID:36192463
- TRE2: conditional, systematic mutation set PMID:36192463
- ECM9: conditional, systematic mutation set PMID:36192463
- NAB2: conditional, systematic mutation set PMID:36192463
- RFA1: conditional, systematic mutation set PMID:36192463
- TAF6: conditional, systematic mutation set PMID:36192463
- CDC43: conditional, systematic mutation set PMID:36192463
- TIM17: conditional, systematic mutation set PMID:36192463
- UGP1: conditional, systematic mutation set PMID:36192463
- CCT4: conditional, systematic mutation set PMID:36192463
- TAH11: conditional, systematic mutation set PMID:36192463
- ARP3: conditional, systematic mutation set PMID:36192463
- RFC5: conditional, systematic mutation set PMID:36192463
- SEC21 (coatomer subunit gamma): conditional, systematic mutation set PMID:36192463
- RPN3: conditional, systematic mutation set PMID:36192463
- CDC19: conditional, systematic mutation set PMID:36192463
- NSE4 (Smc5-Smc6 complex subunit NSE4): conditional, systematic mutation set PMID:36192463
- CDC34: conditional, systematic mutation set PMID:36192463
- UBC1: conditional, systematic mutation set PMID:36192463
- LIP1: conditional, systematic mutation set PMID:36192463
- LSM2: conditional, systematic mutation set PMID:36192463
- GDI1: conditional, systematic mutation set PMID:36192463
- CUS1: conditional, systematic mutation set PMID:36192463
- HEM3: conditional, systematic mutation set PMID:36192463
- UTP8: conditional, systematic mutation set PMID:36192463
- RPL30: conditional, systematic mutation set PMID:36192463
- PKC1: conditional, systematic mutation set PMID:36192463
- WRS1: conditional, systematic mutation set PMID:36192463
- DBP2: conditional, systematic mutation set PMID:36192463
- POB3: conditional, systematic mutation set PMID:36192463
- GCD11: conditional, systematic mutation set PMID:36192463
- BUR6 (negative cofactor 2 transcription regulator complex subunit BUR6): conditional, systematic mutation set PMID:36192463
- FBA1: conditional, systematic mutation set PMID:36192463
- PRP5: conditional, systematic mutation set PMID:36192463
- OKP1: conditional, systematic mutation set PMID:36192463
- YPP1: conditional, systematic mutation set PMID:36192463
- CTF8: conditional, systematic mutation set PMID:36192463
- SNU23: conditional, systematic mutation set PMID:36192463
- PRE3: conditional, systematic mutation set PMID:36192463
- SEC3: conditional, systematic mutation set PMID:36192463
- NUP1: conditional, systematic mutation set PMID:36192463
- PRE4: conditional, systematic mutation set PMID:36192463
- NTF2: conditional, systematic mutation set PMID:36192463
- PRP28: conditional, systematic mutation set PMID:36192463
- MCM4: conditional, systematic mutation set PMID:36192463
- SDA1: conditional, systematic mutation set PMID:36192463
- CFT2: conditional, systematic mutation set PMID:36192463
- TLG1: conditional, systematic mutation set PMID:36192463
- ALG2: conditional, systematic mutation set PMID:36192463
- ATM1: conditional, systematic mutation set PMID:36192463
- TAF11: conditional, systematic mutation set PMID:36192463
- LST8: conditional, systematic mutation set PMID:36192463
- NOP19: conditional, systematic mutation set PMID:36192463
- TAF13: conditional, systematic mutation set PMID:36192463
- OST2: conditional, systematic mutation set PMID:36192463
- ARP9 (Arp9p): conditional, systematic mutation set PMID:36192463
- SRP72: conditional, systematic mutation set PMID:36192463
- CDC53 (cullin CDC53): conditional, systematic mutation set PMID:36192463
- SEC39: conditional, systematic mutation set PMID:36192463
- UTP22: conditional, systematic mutation set PMID:36192463
- CCT6: conditional, systematic mutation set PMID:36192463
- NOP1: conditional, systematic mutation set PMID:36192463
- HYM1: conditional, systematic mutation set PMID:36192463
- TFG1: conditional, systematic mutation set PMID:36192463
- NOG2: conditional, systematic mutation set PMID:36192463
- NRD1: conditional, systematic mutation set PMID:36192463
- TTI1 (Tti1p): conditional, systematic mutation set PMID:36192463
- CDC8: conditional, systematic mutation set PMID:36192463
- CDC37: conditional, systematic mutation set PMID:36192463
- CDC123: conditional, systematic mutation set PMID:36192463
- ADE13: conditional, systematic mutation set PMID:36192463
- SPC105: conditional, systematic mutation set PMID:36192463
- RPC53: conditional, systematic mutation set PMID:36192463
- GFA1 (glutamine--fructose-6-phosphate transaminase (isomerizing) GFA1): conditional, systematic mutation set PMID:36192463
- TSR1: conditional, systematic mutation set PMID:36192463
- CDC27: conditional, systematic mutation set PMID:36192463
- MTR2: conditional, systematic mutation set PMID:36192463
- NUP82: conditional, systematic mutation set PMID:36192463
- SPC24: conditional, systematic mutation set PMID:36192463
- STT3: conditional, systematic mutation set PMID:36192463
- STU2: conditional, systematic mutation set PMID:36192463
- TPT1: conditional, systematic mutation set PMID:36192463
- BET4: conditional, systematic mutation set PMID:36192463
- ALA1: conditional, systematic mutation set PMID:36192463
- RPN12: conditional, systematic mutation set PMID:36192463
- ACT1: conditional, systematic mutation set PMID:36192463
- RRP43: conditional, systematic mutation set PMID:36192463
- RPN1: conditional, systematic mutation set PMID:36192463
- MAS1: conditional, systematic mutation set PMID:36192463
- SYF1: conditional, systematic mutation set PMID:36192463
- LCB1: conditional, systematic mutation set PMID:36192463
- CSE1 (importin-alpha export receptor): conditional, systematic mutation set PMID:36192463
- RPT4: conditional, systematic mutation set PMID:36192463
- SEC24: conditional, systematic mutation set PMID:36192463
- SDO1: conditional, systematic mutation set PMID:36192463
- TOR2: conditional, systematic mutation set PMID:36192463
- DBF2: conditional, systematic mutation set PMID:36192463
- TAF9: conditional, systematic mutation set PMID:36192463
- CDC24 (Rho family guanine nucleotide exchange factor CDC24): conditional, systematic mutation set PMID:36192463
- RPB7: conditional, systematic mutation set PMID:36192463
- TAF3: conditional, systematic mutation set PMID:36192463
- PRP9: conditional, systematic mutation set PMID:36192463
- ERG11: conditional, systematic mutation set PMID:36192463
- RSC8: conditional, systematic mutation set PMID:36192463
- SEC10: conditional, systematic mutation set PMID:36192463
- CET1: conditional, systematic mutation set PMID:36192463
- TOA2: conditional, systematic mutation set PMID:36192463
- RRP15: conditional, systematic mutation set PMID:36192463
- CDC10: conditional, systematic mutation set PMID:36192463
- GPN2: conditional, systematic mutation set PMID:36192463
- IPA1: conditional, systematic mutation set PMID:36192463
- AUR1: conditional, systematic mutation set PMID:36192463
- MYO2: conditional, systematic mutation set PMID:36192463
- LSG1: conditional, systematic mutation set PMID:36192463
- ASK1: conditional, systematic mutation set PMID:36192463
- DYS1: conditional, systematic mutation set PMID:36192463
- MRD1: conditional, systematic mutation set PMID:36192463
- HEM13: conditional, systematic mutation set PMID:36192463
- NUP116: conditional, systematic mutation set PMID:36192463
- KRE29 (Smc5-Smc6 complex subunit KRE29): conditional, systematic mutation set PMID:36192463
- SMC1: conditional, systematic mutation set PMID:36192463
- UTP14: conditional, systematic mutation set PMID:36192463
- PRP18: conditional, systematic mutation set PMID:36192463
- TIF11: conditional, systematic mutation set PMID:36192463
- SWI1: conditional, systematic mutation set PMID:36192463
- NIP1: conditional, systematic mutation set PMID:36192463
- ESP1 (separase): conditional, systematic mutation set PMID:36192463
- RPB3: conditional, systematic mutation set PMID:36192463
- BET3: conditional, systematic mutation set PMID:36192463
- HTS1: conditional, systematic mutation set PMID:36192463
- VTC4: conditional, systematic mutation set PMID:36192463
- SUP35: conditional, systematic mutation set PMID:36192463
- MSS4: conditional, systematic mutation set PMID:36192463
- ERG9 (bifunctional farnesyl-diphosphate farnesyltransferase/squalene synthase): conditional, systematic mutation set PMID:36192463
- TFB4: conditional, systematic mutation set PMID:36192463
- ERG7: conditional, systematic mutation set PMID:36192463
- DUO1: conditional, systematic mutation set PMID:36192463
- MYO1: conditional, systematic mutation set PMID:36192463
- NTR2: conditional, systematic mutation set PMID:36192463
- RNA15: conditional, systematic mutation set PMID:36192463
- EMG1: conditional, systematic mutation set PMID:36192463
- DIS3: conditional, systematic mutation set PMID:36192463
- SHR3: conditional, systematic mutation set PMID:36192463
- CLF1: conditional, systematic mutation set PMID:36192463
- CDC20: conditional, systematic mutation set PMID:36192463
- IPP1: conditional, systematic mutation set PMID:36192463
- USO1: conditional, systematic mutation set PMID:36192463
- PRP39: conditional, systematic mutation set PMID:36192463
- SGT1: conditional, systematic mutation set PMID:36192463
- RPN11: conditional, systematic mutation set PMID:36192463
- NSA2 (rRNA-processing protein NSA2): conditional, systematic mutation set PMID:36192463
- SPP2 (spliceosome ATPase-activating subunit SPP2): conditional, systematic mutation set PMID:36192463
- NMT1: conditional, systematic mutation set PMID:36192463
- SPP382: conditional, systematic mutation set PMID:36192463
- DIB1: conditional, systematic mutation set PMID:36192463
- RRP12: conditional, systematic mutation set PMID:36192463
- PSE1: conditional, systematic mutation set PMID:36192463
- ARH1: conditional, systematic mutation set PMID:36192463
- CKS1: conditional, systematic mutation set PMID:36192463
- RPP1: conditional, systematic mutation set PMID:36192463
- CDC28: conditional, systematic mutation set PMID:36192463
- KAR1 (Kar1p): conditional, systematic mutation set PMID:36192463
- PCF11: conditional, systematic mutation set PMID:36192463
- ERG13 (hydroxymethylglutaryl-CoA synthase): conditional, systematic mutation set PMID:36192463
- RPT2: conditional, systematic mutation set PMID:36192463
- SLD5 (DNA replication protein SLD5): conditional, systematic mutation set PMID:36192463
- RRP3: conditional, systematic mutation set PMID:36192463
- YRA1: conditional, systematic mutation set PMID:36192463
- CDC7: conditional, systematic mutation set PMID:36192463
- CDC4: conditional, systematic mutation set PMID:36192463
- SSY5 (Ssy5p): conditional, systematic mutation set PMID:36192463
- YIP1: conditional, systematic mutation set PMID:36192463
- SEC27: conditional, systematic mutation set PMID:36192463
- TSC13 (trans-2-enoyl-CoA reductase (NADPH) TSC13): conditional, systematic mutation set PMID:36192463
- FCP1: conditional, systematic mutation set PMID:36192463
- LSM8 (U4/U6-U5 snRNP complex subunit LSM8): conditional, systematic mutation set PMID:36192463
- APC5: conditional, systematic mutation set PMID:36192463
- CAB3: conditional, systematic mutation set PMID:36192463
- HEM4: conditional, systematic mutation set PMID:36192463
- MCM3: conditional, systematic mutation set PMID:36192463
- IDI1: conditional, systematic mutation set PMID:36192463
- GRC3: conditional, systematic mutation set PMID:36192463
- BRF1: conditional, systematic mutation set PMID:36192463
- RRP46: conditional, systematic mutation set PMID:36192463
- NOC3: conditional, systematic mutation set PMID:36192463
- RSA4: conditional, systematic mutation set PMID:36192463
- LCP5: conditional, systematic mutation set PMID:36192463
- IQG1 (Iqg1p): conditional, systematic mutation set PMID:36192463
- BRX1: conditional, systematic mutation set PMID:36192463
- YPD1: conditional, systematic mutation set PMID:36192463
- UBC9: conditional, systematic mutation set PMID:36192463
- FIP1: conditional, systematic mutation set PMID:36192463
- TIF5: conditional, systematic mutation set PMID:36192463
- MCD1: conditional, systematic mutation set PMID:36192463
- SEC8: conditional, systematic mutation set PMID:36192463
- MED7: conditional, systematic mutation set PMID:36192463
- TIP20 (Tip20p): conditional, systematic mutation set PMID:36192463
- SUA5: conditional, systematic mutation set PMID:36192463
- FAS2: conditional, systematic mutation set PMID:36192463
- DSN1: conditional, systematic mutation set PMID:36192463
- MOB2: conditional, systematic mutation set PMID:36192463
- RHO3: conditional, systematic mutation set PMID:36192463
- NDD1: conditional, systematic mutation set PMID:36192463
- PUP3: conditional, systematic mutation set PMID:36192463
- CFT1: conditional, systematic mutation set PMID:36192463
- PRE6: conditional, systematic mutation set PMID:36192463
- YTH1: conditional, systematic mutation set PMID:36192463
- URA6: conditional, systematic mutation set PMID:36192463
- LUC7: conditional, systematic mutation set PMID:36192463
- NUP192: conditional, systematic mutation set PMID:36192463
- TRS20 (TRAPP subunit TRS20): conditional, systematic mutation set PMID:36192463
- MAK11: conditional, systematic mutation set PMID:36192463
- BRR2 (ATP-dependent RNA helicase BRR2): conditional, systematic mutation set PMID:36192463
- HYP2: conditional, systematic mutation set PMID:36192463
- CAB2: conditional, systematic mutation set PMID:36192463
- PFY1: conditional, systematic mutation set PMID:36192463
- IPL1: conditional, systematic mutation set PMID:36192463
- RSC9: conditional, systematic mutation set PMID:36192463
- DPM1: conditional, systematic mutation set PMID:36192463
- CAB5: conditional, systematic mutation set PMID:36192463
- CMD1: conditional, systematic mutation set PMID:36192463
- PRP31: conditional, systematic mutation set PMID:36192463
- CDC14: conditional, systematic mutation set PMID:36192463; reduction of function, classical genetics, acutely sensitive; rescued in the presence of 1M sorbitol PMID:36876065
- SPC98: conditional, systematic mutation set PMID:36192463
- KAP95: conditional, systematic mutation set PMID:36192463
- RPC19: conditional, systematic mutation set PMID:36192463
- HTB1: conditional, systematic mutation set PMID:36192463
- SSC1: conditional, systematic mutation set PMID:36192463
- TRL1: conditional, systematic mutation set PMID:36192463
- DCP1: conditional, systematic mutation set PMID:36192463
- ABF1: conditional, systematic mutation set PMID:36192463
- CDC42: conditional, systematic mutation set PMID:36192463
- POL2: conditional, systematic mutation set PMID:36192463
- SEC15: conditional, systematic mutation set PMID:36192463
- NUG1 (RNA-binding GTPase NUG1): conditional, systematic mutation set PMID:36192463
- RPN2: conditional, systematic mutation set PMID:36192463
- RIX7: conditional, systematic mutation set PMID:36192463
- PMA1: conditional, systematic mutation set PMID:36192463
- SPC19: conditional, systematic mutation set PMID:36192463
- PRP6 (U4/U6-U5 snRNP complex subunit PRP6): conditional, systematic mutation set PMID:36192463
- TCP1 (chaperonin-containing T-complex alpha subunit TCP1): conditional, systematic mutation set PMID:36192463
- POP6 (ribonuclease P/MRP protein subunit POP6): conditional, systematic mutation set PMID:36192463
- GPI14: conditional, systematic mutation set PMID:36192463
- RPT6: conditional, systematic mutation set PMID:36192463
- TAF12: conditional, systematic mutation set PMID:36192463
- CRS1: conditional, systematic mutation set PMID:36192463
- DAD1: conditional, systematic mutation set PMID:36192463
- APC1: conditional, systematic mutation set PMID:36192463
- STT4: conditional, systematic mutation set PMID:36192463
- CDC9: conditional, systematic mutation set PMID:36192463
- CDC13: conditional, systematic mutation set PMID:36192463
- FCF2: conditional, systematic mutation set PMID:36192463
- ORC3: conditional, systematic mutation set PMID:36192463
- CDC23: conditional, systematic mutation set PMID:36192463
- NUP85: conditional, systematic mutation set PMID:36192463
- SEC61: conditional, systematic mutation set PMID:36192463
- ARC15: conditional, systematic mutation set PMID:36192463
- CDC48: conditional, systematic mutation set PMID:36192463
- RPF1: conditional, systematic mutation set PMID:36192463
- NUP159: conditional, systematic mutation set PMID:36192463
- CBF2: conditional, systematic mutation set PMID:36192463
- SEC14 (phosphatidylinositol/phosphatidylcholine transfer protein SEC14): conditional, systematic mutation set PMID:36192463
- RRP7: conditional, systematic mutation set PMID:36192463
- LSM3: conditional, systematic mutation set PMID:36192463
- APC11: conditional, systematic mutation set PMID:36192463
- NIP7: conditional, systematic mutation set PMID:36192463
- RRN11: conditional, systematic mutation set PMID:36192463
- DBP6: conditional, systematic mutation set PMID:36192463
- ALG14: conditional, systematic mutation set PMID:36192463
- PNO1: conditional, systematic mutation set PMID:36192463
- RPN6 (proteasome regulatory particle lid subunit RPN6): conditional, systematic mutation set PMID:36192463
- TRS31: conditional, systematic mutation set PMID:36192463
- RRP14: conditional, systematic mutation set PMID:36192463
- DPB11 (protein kinase activating protein DPB11): conditional, systematic mutation set PMID:36192463
- CCT8 (chaperonin-containing T-complex subunit CCT8): conditional, systematic mutation set PMID:36192463
- TAP42 (Tap42p): conditional, systematic mutation set PMID:36192463
- RPN5: conditional, systematic mutation set PMID:36192463
- CSL4: conditional, systematic mutation set PMID:36192463
- BET1 (Bet1p): conditional, systematic mutation set PMID:36192463
- SLD2: conditional, systematic mutation set PMID:36192463
- TAF5: conditional, systematic mutation set PMID:36192463
- ORC1: conditional, systematic mutation set PMID:36192463
- CDC12: conditional, systematic mutation set PMID:36192463
- PRE10: conditional, systematic mutation set PMID:36192463
- SPP381: conditional, systematic mutation set PMID:36192463
- PHS1: conditional, systematic mutation set PMID:36192463
- MCM5: conditional, systematic mutation set PMID:36192463
- DED1: conditional, systematic mutation set PMID:36192463
- ZPR1: conditional, systematic mutation set PMID:36192463
- ULP2: conditional, systematic mutation set PMID:36192463
- SRV2: conditional, systematic mutation set PMID:36192463
- PGI1: conditional, systematic mutation set PMID:36192463
- MED8: conditional, systematic mutation set PMID:36192463
- RPR2: conditional, systematic mutation set PMID:36192463
- CDC31: conditional, systematic mutation set PMID:36192463
- PAN1: conditional, systematic mutation set PMID:36192463
- MAK16: conditional, systematic mutation set PMID:36192463
- NCB2: conditional, systematic mutation set PMID:36192463
- SSU72: conditional, systematic mutation set PMID:36192463
- TSC3: conditional, systematic mutation set PMID:36192463
- GCD7: conditional, systematic mutation set PMID:36192463
- SEC5: conditional, systematic mutation set PMID:36192463
- CCL1: conditional, systematic mutation set PMID:36192463
- ARP4: conditional, systematic mutation set PMID:36192463
- TRS23: conditional, systematic mutation set PMID:36192463
- TAH18: conditional, systematic mutation set PMID:36192463
- HRR25: conditional, systematic mutation set PMID:36192463
- SEC4: conditional, systematic mutation set PMID:36192463
- CAK1: conditional, systematic mutation set PMID:36192463
- BET5 (TRAPP subunit BET5): conditional, systematic mutation set PMID:36192463
- UTP21: conditional, systematic mutation set PMID:36192463
- ROT1: conditional, systematic mutation set PMID:36192463
- HEM12 (uroporphyrinogen decarboxylase HEM12): conditional, systematic mutation set PMID:36192463
- YCG1: conditional, systematic mutation set PMID:36192463
- POL5: conditional, systematic mutation set PMID:36192463
- PRP21: conditional, systematic mutation set PMID:36192463
- PRE7: conditional, systematic mutation set PMID:36192463
- HSF1: conditional, systematic mutation set PMID:36192463
- CWC22 (U2-type spliceosomal complex subunit CWC22): conditional, systematic mutation set PMID:36192463
- NNF1: conditional, systematic mutation set PMID:36192463
- ESA1: conditional, systematic mutation set PMID:36192463
- YLR317W: conditional, systematic mutation set PMID:36192463
- HSP10: conditional, systematic mutation set PMID:36192463
- RPB5: conditional, systematic mutation set PMID:36192463
- SWP1: conditional, systematic mutation set PMID:36192463
- SRP14: conditional, systematic mutation set PMID:36192463
- RPL17A: conditional, systematic mutation set PMID:36192463
- RSC6: conditional, systematic mutation set PMID:36192463
- HAS1 (ATP-dependent RNA helicase HAS1): conditional, systematic mutation set PMID:36192463
- COF1: conditional, systematic mutation set PMID:36192463
- GLC7: conditional, systematic mutation set PMID:36192463
- SOG2: conditional, systematic mutation set PMID:36192463
- HSH49: conditional, systematic mutation set PMID:36192463
- CDC6: conditional, systematic mutation set PMID:36192463
- MCM6: conditional, systematic mutation set PMID:36192463
- YSH1: conditional, systematic mutation set PMID:36192463
- SED5: conditional, systematic mutation set PMID:36192463
- RPT5: conditional, systematic mutation set PMID:36192463
- RPB10: conditional, systematic mutation set PMID:36192463
- MET30: conditional, systematic mutation set PMID:36192463
- AAR2: conditional, systematic mutation set PMID:36192463
- YPT1: conditional, systematic mutation set PMID:36192463
- PRP43: conditional, systematic mutation set PMID:36192463
- REA1: conditional, systematic mutation set PMID:36192463
- SAS10: conditional, systematic mutation set PMID:36192463
- LSM4: conditional, systematic mutation set PMID:36192463
- SNM1: conditional, systematic mutation set PMID:36192463
- RPS3: conditional, systematic mutation set PMID:36192463
- PRE1: conditional, systematic mutation set PMID:36192463
- SLU7: conditional, systematic mutation set PMID:36192463
- NBP35: conditional, systematic mutation set PMID:36192463
- SSL1: conditional, systematic mutation set PMID:36192463
- CRM1: conditional, systematic mutation set PMID:36192463
- RPL28: conditional, systematic mutation set PMID:36192463
- SSY1: conditional, systematic mutation set PMID:36192463
- EXO84: conditional, systematic mutation set PMID:36192463
- SUI3: conditional, systematic mutation set PMID:36192463
- SDH3: conditional, systematic mutation set PMID:36192463
- COG3: conditional, systematic mutation set PMID:36192463
- TIF35: conditional, systematic mutation set PMID:36192463
- RAM2: conditional, systematic mutation set PMID:36192463
- HEM1: conditional, systematic mutation set PMID:36192463
- SUB2 (ATP-dependent RNA helicase SUB2): conditional, systematic mutation set PMID:36192463
- RSP5: conditional, systematic mutation set PMID:36192463
- SMX3: conditional, systematic mutation set PMID:36192463
- RPC11: conditional, systematic mutation set PMID:36192463
- NOP7: conditional, systematic mutation set PMID:36192463
- QRI1: conditional, systematic mutation set PMID:36192463
- SEC7: conditional, systematic mutation set PMID:36192463
- SLI15: conditional, systematic mutation set PMID:36192463
- FUR1: conditional, systematic mutation set PMID:36192463
- SCC4: conditional, systematic mutation set PMID:36192463
- HSH155: conditional, systematic mutation set PMID:36192463
- DRS1: conditional, systematic mutation set PMID:36192463
- SAD1: conditional, systematic mutation set PMID:36192463
- RFC1 (replication factor C subunit 1): conditional, systematic mutation set PMID:36192463
- TRZ1: conditional, systematic mutation set PMID:36192463
- RPL33A: conditional, systematic mutation set PMID:36192463
- SRB4: conditional, systematic mutation set PMID:36192463
- SWD2: conditional, systematic mutation set PMID:36192463
- PRP38: conditional, systematic mutation set PMID:36192463
- ILV5: conditional, systematic mutation set PMID:36192463
- SMC5: conditional, systematic mutation set PMID:36192463
- TAF4 (Taf4p): conditional, systematic mutation set PMID:36192463
- MTR4: conditional, systematic mutation set PMID:36192463
- RPB11: conditional, systematic mutation set PMID:36192463
- ZIM17: conditional, systematic mutation set PMID:36192463
- PRP22: conditional, systematic mutation set PMID:36192463
- PFS2 (cleavage polyadenylation factor subunit PFS2): conditional, systematic mutation set PMID:36192463
- SCM3: conditional, systematic mutation set PMID:36192463
- RIB2: conditional, systematic mutation set PMID:36192463
- RHO1: conditional, systematic mutation set PMID:36192463
- SEC1: conditional, systematic mutation set PMID:36192463
- DAD2: conditional, systematic mutation set PMID:36192463
- PBR1: conditional, systematic mutation set PMID:36192463
- MPS1: conditional, systematic mutation set PMID:36192463
- ESS1: conditional, systematic mutation set PMID:36192463
- SNU114: conditional, systematic mutation set PMID:36192463
- NAN1: conditional, systematic mutation set PMID:36192463
- RPB2: conditional, systematic mutation set PMID:36192463
- RSC4: conditional, systematic mutation set PMID:36192463
- CIA2: conditional, systematic mutation set PMID:36192463
- RIB5: conditional, systematic mutation set PMID:36192463
- RIB7 (2,5-diamino-6-(ribosylamino)-4(3H)-pyrimidinone 5'-phosphate reductase): conditional, systematic mutation set PMID:36192463
- TAF10 (Taf10p): conditional, systematic mutation set PMID:36192463
- POL12: conditional, systematic mutation set PMID:36192463
- RPN8: conditional, systematic mutation set PMID:36192463
- DBP5: conditional, systematic mutation set PMID:36192463
- TRM112: conditional, systematic mutation set PMID:36192463
- NUP49: conditional, systematic mutation set PMID:36192463
- TFB2: conditional, systematic mutation set PMID:36192463
- CCT3: conditional, systematic mutation set PMID:36192463
- SUA7: conditional, systematic mutation set PMID:36192463
- VTI1 (v-SNARE protein VTI1): conditional, systematic mutation set PMID:36192463
- GCD2: conditional, systematic mutation set PMID:36192463
- NUT2: conditional, systematic mutation set PMID:36192463
- APC2: conditional, systematic mutation set PMID:36192463
- CLP1: conditional, systematic mutation set PMID:36192463
- TIM50: conditional, systematic mutation set PMID:36192463
- SLN1: conditional, systematic mutation set PMID:36192463
- SMC2: conditional, systematic mutation set PMID:36192463
- TOA1: conditional, systematic mutation set PMID:36192463
- CDC3: conditional, systematic mutation set PMID:36192463
- PRP19: conditional, systematic mutation set PMID:36192463
- NSE5: conditional, systematic mutation set PMID:36192463
- INN1: conditional, systematic mutation set PMID:36192463
- SKP1 (SCF ubiquitin ligase subunit SKP1): conditional, systematic mutation set PMID:36192463
- NOP53 (Nop53p): conditional, systematic mutation set PMID:36192463
- TSC11: conditional, systematic mutation set PMID:36192463
- ERG26: conditional, systematic mutation set PMID:36192463
- SMC4: conditional, systematic mutation set PMID:36192463
- TYS1: conditional, systematic mutation set PMID:36192463
- SEC26: conditional, systematic mutation set PMID:36192463
- RPC17: conditional, systematic mutation set PMID:36192463
- RIO1: conditional, systematic mutation set PMID:36192463
- FRS1: conditional, systematic mutation set PMID:36192463
- TAF8: conditional, systematic mutation set PMID:36192463
- MED11: conditional, systematic mutation set PMID:36192463
- GPI8: conditional, systematic mutation set PMID:36192463
- UTP7: conditional, systematic mutation set PMID:36192463
- TOM20: conditional, systematic mutation set PMID:36192463
- CDC39: conditional, systematic mutation set PMID:36192463
- TAD3: conditional, systematic mutation set PMID:36192463
